blepharophimosis, ptosis, and epicanthus inversus syndrome
Mus musculus, Alliance of Genome Resources disease annotations

A syndrome characterized by blepharophimosis, ptosis, epicanthus inversus, and telecanthus with (type I) or without (premature ovarian failure) that has material basis in heterozygous or rarely homozygous mutation in the FOXL2 gene on chromosome 3q22.3.

Identifier: DOID:14778
Synonyms: blepharophimosis, ptosis, and epicanthus inversus; blepharophimosis-ptosis-epicanthus inversus syndrome; blepharophimosis syndrome; BPES
Parent terms: is a autosomal genetic disease; is a blepharophimosis; is a Duane retraction syndrome; is a Urogenital Abnormalities; is a Skin Abnormalities
Evidence codes: IEA electronic annotation; TAS traceable author statement

Associated genes (2):
- Foxl2 (forkhead box L2): implicated, TAS (Foxl2<tm1Gpil>) PMID:15056605; TAS (Foxl2<tm1Tre>) PMID:14736745 | implicated via orthology, IEA based on FOXL2 (Hsa)
- E330023G01Rik (RIKEN cDNA E330023G01 gene): implicated, TAS (E330023G01Rik<Tn(pb-Act-RFP)1.1Zhu>) PMID:24565867
